Set: PMC3307061-onc2011301x21.xls-gene sets-Lim Luminal Progenitor Vs MaSC-enriched Up
Species: Homo sapiens
Database: Enrichr library Rummagene signatures
Study: PMC3307061
Set type: gene sets mined from supplementary tables of open-access papers
Resource: https://rummagene.com/

Labelled up (128):
- ABCA12 (ATP binding cassette subfamily A member 12)
- ABLIM1 (actin binding LIM protein 1)
- ACOT1 (acyl-CoA thioesterase 1)
- ACOT2 (acyl-CoA thioesterase 2)
- ADAMTS2 (ADAM metallopeptidase with thrombospondin type 1 motif 2)
- ADCY1 (adenylate cyclase 1)
- APLN (apelin)
- ARHGAP24 (Rho GTPase activating protein 24)
- ASCL2 (achaete-scute family bHLH transcription factor 2)
- ASTN2 (astrotactin 2)
- ATXN2L (ataxin 2 like)
- ATXN7L2 (ataxin 7 like 2)
- BCOR (BCL6 corepressor)
- CAV2 (caveolin 2)
- CD247 (CD247 molecule)
- CD300LG (CD300 molecule like family member g)
- CDK12 (cyclin dependent kinase 12)
- CELF1 (CUGBP Elav-like family member 1)
- CFAP20 (cilia and flagella associated protein 20)
- CMTM3 (CKLF like MARVEL transmembrane domain containing 3)
- COMMD5 (COMM domain containing 5)
- CYP26B1 (cytochrome P450 family 26 subfamily B member 1)
- DDIT3 (DNA damage inducible transcript 3)
- DKK3 (dickkopf Wnt signaling pathway inhibitor 3)
- DNAJB6 (DnaJ heat shock protein family (Hsp40) member B6)
- EIF4G3 (eukaryotic translation initiation factor 4 gamma 3)
- ENTREP1 (endosomal transmembrane epsin interactor 1)
- EOGT (EGF domain specific O-linked N-acetylglucosamine transferase)
- ERCC8 (ERCC excision repair 8, CSA ubiquitin ligase complex subunit)
- FBXL12 (F-box and leucine rich repeat protein 12)
- FBXO17 (F-box protein 17)
- FHL3 (four and a half LIM domains 3)
- FTSJ3 (FtsJ RNA 2'-O-methyltransferase 3)
- GALNT14 (polypeptide N-acetylgalactosaminyltransferase 14)
- GMEB1 (glucocorticoid modulatory element binding protein 1)
- GOSR2 (golgi SNAP receptor complex member 2)
- GPATCH4 (G-patch domain containing 4 (gene/pseudogene))
- GPBAR1 (G protein-coupled bile acid receptor 1)
- GPSM2 (G protein signaling modulator 2)
- GRIN1 (glutamate ionotropic receptor NMDA type subunit 1)
- H2AZ2 (H2A.Z variant histone 2)
- HABP4 (hyaluronan binding protein 4)
- HES7 (hes family bHLH transcription factor 7)
- HIBCH (3-hydroxyisobutyryl-CoA hydrolase)
- IFNLR1 (interferon lambda receptor 1)
- ILF3 (interleukin enhancer binding factor 3)
- INTS6L (integrator complex subunit 6 like)
- ISYNA1 (inositol-3-phosphate synthase 1)
- ITGA11 (integrin subunit alpha 11)
- ITGA3 (integrin subunit alpha 3)
- KIF7 (kinesin family member 7)
- KLHL23 (kelch like family member 23)
- KLHL42 (kelch like family member 42)
- LBH (LBH regulator of Wnt signaling pathway)
- LCAT (lecithin-cholesterol acyltransferase)
- LOXL3 (lysyl oxidase like 3)
- LTBP4 (latent transforming growth factor beta binding protein 4)
- LURAP1 (leucine rich adaptor protein 1)
- LYST (lysosomal trafficking regulator)
- MAFF (MAF bZIP transcription factor F)
- MAGOH (mago homolog, exon junction complex subunit)
- MAPKAPK2 (MAPK activated protein kinase 2)
- MBNL1 (muscleblind like splicing regulator 1)
- MBTD1 (mbt domain containing 1)
- MED1 (mediator complex subunit 1)
- MED27 (mediator complex subunit 27)
- MGAT1 (alpha-1,3-mannosyl-glycoprotein 2-beta-N-acetylglucosaminyltransferase)
- MOCS1 (molybdenum cofactor synthesis 1)
- MRGPRF (MAS related GPR family member F)
- MSI1 (musashi RNA binding protein 1)
- MYO19 (myosin XIX)
- MYOT (myotilin)
- NAP1L3 (nucleosome assembly protein 1 like 3)
- NFASC (neurofascin)
- NFIA (nuclear factor I A)
- NLRP1 (NLR family pyrin domain containing 1)
- OBSCN (obscurin, cytoskeletal calmodulin and titin-interacting RhoGEF)
- ODF2 (outer dense fiber of sperm tails 2)
- P4HA1 (prolyl 4-hydroxylase subunit alpha 1)
- PCDH18 (protocadherin 18)
- PCDH7 (protocadherin 7)
- PGM2L1 (phosphoglucomutase 2 like 1)
- PHF1 (PHD finger protein 1)
- PKNOX2 (PBX/knotted 1 homeobox 2)
- PLA2G12A (phospholipase A2 group XIIA)
- PLAC9 (placenta associated 9)
- PLPPR2 (phospholipid phosphatase related 2)
- POLR1H (RNA polymerase I subunit H)
- RAB11FIP3 (RAB11 family interacting protein 3)
- RAB34 (RAB34, member RAS oncogene family)
- RCBTB2 (RCC1 and BTB domain containing protein 2)
- RGS17 (regulator of G protein signaling 17)
- RIPK3 (receptor interacting serine/threonine kinase 3)
- RSPH9 (radial spoke head component 9)
- RUFY3 (RUN and FYVE domain containing 3)
- SLC12A4 (solute carrier family 12 member 4)
- SLC22A15 (solute carrier family 22 member 15)
- SLC22A17 (solute carrier family 22 member 17)
- SLC25A4 (solute carrier family 25 member 4)
- SLC27A3 (solute carrier family 27 member 3)
- SLC4A3 (solute carrier family 4 member 3)
- SNRPN (small nuclear ribonucleoprotein polypeptide N)
- SNURF (SNRPN upstream open reading frame)
- SPRTN (SprT-like N-terminal domain)
- SPRY4 (sprouty RTK signaling antagonist 4)
- SRA1 (steroid receptor RNA activator 1)
- SSBP3 (single stranded DNA binding protein 3)
- SSTR2 (somatostatin receptor 2)
- SYN2 (synapsin II)
- TFAP2E (transcription factor AP-2 epsilon)
- THSD1 (thrombospondin type 1 domain containing 1)
- THUMPD2 (THUMP domain 2 tRNA and snRNA guanosine methyltransferase)
- TMEM237 (transmembrane protein 237)
- TTYH2 (tweety family member 2)
- TUSC2 (tumor suppressor 2, mitochondrial calcium regulator)
- TWSG1 (twisted gastrulation BMP signaling modulator 1)
- TXNL1 (thioredoxin like 1)
- U2AF1 (U2 small nuclear RNA auxiliary factor 1)
- WDR20 (WD repeat domain 20)
- XRCC2 (X-ray repair cross complementing 2)
- ZAP70 (zeta chain of T cell receptor associated protein kinase 70)
- ZC3H12B (zinc finger CCCH-type containing 12B)
- ZDHHC18 (zDHHC palmitoyltransferase 18)
- ZNF324 (zinc finger protein 324)
- ZNF324B (zinc finger protein 324B)
- ZNF346 (zinc finger protein 346)
- ZXDA (zinc finger X-linked duplicated A)
- ZXDB (zinc finger X-linked duplicated B)
